Organism: Homo sapiens
Source: GTRD 20.06 (part 2 of 5)
Method: at least one ChIP-seq meta-cluster of the factor in the promoter, -1000 to +100 bp from the transcription start site

Bound genes, continued:
AC005522.1, PPP5C, LRCH3, AL445531.1, CRYGN, ENSG00000255254, EBF1, AC018690.1, NET1, RPRD1B, TMEM53, CLTCL1, SLC36A4, RGS5, ZNF516-AS1, CYB5B, TM9SF2, GML, CFHR3, DNAJC10, MRPL35, NIT1, SLC6A8, AP3B1, ATAD2B,
LYNX1, ERICH3, FZD5, ELAC2, GNAS-AS1, GALE, ZFHX2, SLC24A1, GRHL2-DT, HIPK3, ENSG00000233537, DUSP18, LINC01852, NEURL1B, GP6, VAMP2, DMXL1, CAMK2N2, MPND, NSUN4, TM7SF3, RHBDF1, DCAF4, NUP62, COMMD10,
BTF3, PRELID2, NBPF1, AXIN2, DIS3L2, MRPL14, HNRNPH1, POLR3C, ENSG00000224647, TSPAN12, PMS2P4, SMS, IL1R1, RAB6D, NDE1, CALD1, LOC124900342, ENSG00000230185, KAT14, SELENOI, ARSG, C17orf100, R3HCC1, DNAJC16, H2AC7,
PPME1, EEF1D, CDH5, ODR4, ARHGAP6, SMUG1, PRR29, LMAN2, EHD1, ABCC11, FBXO7, UBE4B, HEBP2, CREBRF, ANKRD12, LANCL1, ZSCAN22, ZNF829, PEPD, MIR4686, AGR2, MYO1D, CDH11, ZBTB37, ENSG00000233307,
NAA15, SNAI2, DDR1, AC092127.1, CDH13-AS2, TRPM4, PABPC1L, ENSG00000267699, SPCS2, RNF227, HDHD5, CXXC1, TLNRD1, ENSG00000235489, ENSG00000106540, NBPF19, TIMM23, ENSG00000277782, COPS5, DNAAF19, HSDL1, CCDC9B, COG8, ENSG00000214559, COL1A1,
AC026471.5, CALCOCO1, ADAMTS19, DCUN1D3, IGHA2, RXFP1, RAB22A, ENSG00000253553, SLC14A1, ENSG00000258615, AC093520.1, PSMD11, NEMP2, NIPAL1, ENSG00000276067, AAR2, TSNAX-DT, MRPL28, OLFM1, KCNK12, SNRNP35, RPS21, TTLL1, ATXN7, PTGER2,
ZFAT, TPM1, HCG18, PLEKHA8P1, TFAM, HACD3, TTC21B, RPL37, NDUFV2, RNU6-1018P, ZNF138, FLJ40288, RPS2P54, DNHD1, EIF3G, MGAT5, MAN2B1, ENSG00000180867, VPS26A, RFX8, CEP250, FAM47E-STBD1, SNRPA1-DT, TAMALIN, BMI1,
UBE3B, CDIPT, ENSG00000258955, LOC100887072, STARD10, OCLN, YAP1-DT, CAPN9-AS1, ENSG00000259581, ENSG00000256407, NOP58, RNU6ATAC, ALG1, IGF1R, RPL41, ENSG00000229237, MAPK14, ZNF596, LINC02324, PIK3R1, KDM3B, NBPF14, SNORD58A, ENSG00000227838, ENSG00000256030,
SMYD3, MIA3, RPL22, SLBP, TBX10, LINC01775, RSL1D1, AC242988.1, UBL7, MSH3, ENSG00000103200, ZNF875, CAMK2G, MT1E, ENSG00000228262, SUMO2, ABCA17P, ENSG00000236591, MIR4674, KDM5C, PTAR1, ZNF497, CPA5, S100P, SLC22A5,
MTMR2, NGLY1, GRB2, ARNT2-DT, STK17B, ENSG00000225975, CDH26, AC129492.2, RABEPK, PPP1CC, PBK, HNRNPDL, RNU6-1067P, TATDN3, DCAF7, SMIM30, PLA2G12A, LNCTAM34A, ENSG00000231770, GORAB, RNASEH2A, RPH3A, ATXN2, ERI2, CH25H,
CASC16, MORC3, AL442128.2, TCF7L2, KDM4A, YPEL5, RNF213-AS1, TICRR, DAND5, DPY19L3-DT, PCCA, PRAME-AS, GOSR1, CHST12, FLAD1, ENSG00000182351, ENSG00000144455, ENSG00000214189, ENSG00000228393, GEMIN8, MDC1, C22orf39, PPCS, PAGE3, CNTN2,
ATF6, ICMT, MRPL54, H3C1, MBTPS2, DNAJB2, MEF2C, IER2, KSR1, SNX18, RPL9P20, MELTF-AS1, HMGN2, AC007637.1, SKA2, CBR3-AS1, ACADM, MT-TL1, DRC5, CYP46A1, KLHL20, CMIP, TIMM10B, LOC124900188, ULK1,
SERHL, PNP, PRPF39, DALRD3, EFNB3, PHF19, FAM174C, S100A14, DOCK4, LRRC15, ENSG00000251675, MAP2K7, MTMR10, ENSG00000228288, RPS3A, ING3, FLJ16779, RSRC1, UBE2D3, ELP2, ABHD6, WTAP, AC008703.1, NDUFA12, AL138885.2,
ITGB4, ENSG00000263307, DPP9, SNX7, ENSG00000215440, NCSTN, SALRNA2, NSFL1C, PDGFA, NISCH, TMPPE, LRRC8A, ITGB5, STRAP, ENSG00000225770, ENSG00000250962, SCG2, C12orf42, FTSJ3, LINC01987, PRR5, LINC02614, ATOX1, B9D2, CORO7-PAM16,
ZNF670, C5orf15, SETDB1, AC010761.2, METRNL, ZNF83, IER5, NQO1-DT, PRCP, ATXN2L, HBS1L, LINC01016, UBE2D4, ENSG00000279340, ATG2A, LDLR, IKZF5, LINC02615, UBQLN1, MME, CFAP58-DT, RPS18P5, GCN1, MTMR9, RBBP9,
ELOCP23, ENSG00000270666, ENSG00000274259, DLX1, CRCP, PRMT9, BCKDHA, BRIP1, UCN, ENSG00000279982, TDRKH-AS1, PPT2, AL157414.1, LINC02583, PDE8A, POLR2M, CHST14, PIPOX, ENSG00000226427, ENSG00000203441, WIZ, RNF25, CARMIL2, FANCD2, DNAJC13,
FREM1, AP001363.2, AC034102.3, DDX6, MMS22L, KDM8, PMAIP1, RBM12, AC127002.2, SELENOT, SLCO4A1, MIR124-1HG, F12, EFR3B, CATSPERG, RPL36, ERAP2, ETAA1, BCAS1, Z82244.2, ENSG00000224505, AC117383.1, GAB2, HEXIM1, TMEM140,
PCYOX1, GFOD1, CPT2, ENSG00000119812, ZKSCAN2, ZNF283, LINC01134, ALAD, GIRGL, MRPS30-DT, EYA2, ESX1, TH, ENSG00000231544, DBP, POGLUT1, AC008738.1, SNHG4, ENSG00000231856, APOH, NAA38, H4C2, ENSG00000248121, CT75, FCRLB,
ENSG00000226133, APAF1, RPL31P63, C10orf88, ENSG00000268889, TENT4A, SIGLECL1, SNRPE, MAP3K4, PNKP, ZNF449, POLR3F, LOC101927572, CLIC2, GEMIN4, CAMKK2, HTT-AS, PSENEN, ENSG00000279339, UBE2B, PGM2L1, PRR5-ARHGAP8, NFRKB, CREG2, AC109462.3,
PROSER2, BRIX1, CLCN5, PTS, REXO4, ZC2HC1A, DYM, DGAT2, ZNF326, PDZPH1P, TRBV23-1, SEC61G-DT, DNTTIP2, AC068790.3, PRDX6, CES2, ELMOD1, LYRM2, ENSG00000238290, BICC1, FPGS, MAML3, ZNF592, SRFBP1, BCKDK,
USP34-DT, ENSG00000246982, TSSC4, C5orf58, SSX2IP, AC106799.1, SUGT1-DT, RAD51-AS1, CDCA7, COMMD1, NUDT9, ENSG00000239607, MZT2A, AC100835.1, ENSG00000133961, TP53I11, LOC117779438, ENSG00000236698, ATP6AP2, ENSG00000227492, ENSG00000230845, COL9A3, SLC25A34, ENTREP1, LAMA2,
AC012363.1, SNORD49A, PTGR1, NEK9, FAAP20, ENSG00000279602, LRRC27, PFKFB2, MACROH2A1, PCMTD2, AKAP3, PAGR1, AC113391.2, SELENBP1, VPS11, CDKN2B-AS1, NPAS2, PPP1CB, YEATS2, DLG4, SUPV3L1, ENSG00000237456, ENSG00000233058, ENSG00000181741, SOX2,
FGFR1, EEF1AKMT2, TEN1, KHDC1, YIPF4, CTSL3P, PGAM5, CLN3, ENSG00000259059, SENP8, TOMM7, MRPL2, MTFMT, DPM1, KCNB1, ATP2A2, NCAPH, PCBP3, HYAL4, ENSG00000274265, SPOCD1, GFUS, PAK6-AS1, MAN2B2, PSMA2,
SERINC5, CCT8, DGLUCY, TADA2B, RFT1, ENSG00000272410, LIG1, RPL26P8, AC005288.1, DARS1-AS1, ENSG00000254388, ENSG00000169093, KIF23, AL137078.1, TIMM29, CALM3, IREB2, AC011510.1, TNC, MTHFD2P7, CWC25, SRCAP-AS1, STRN, WDR73, MRPL10,
NECAP1, PTCD3, DNAJC24, TYR, FGF10-AS1, AC027307.1, IGSF22, ZNF718, PEX14, ZNF14, TENT5C, CASP6, ALYREF, HOXC9, PRMT5, ENSG00000251112, ENSG00000256342, LPCAT4, CERS6, CCDC86, MRPS27, MTO1, TPGS2, KATNB1, MIR4425,
IGDCC4, TDP1, DTNB, ZBED4, TRAJ7, PPP3CB-AS1, CENATAC, AC113346.1, MOB4, CAV2, TSNAX-DISC1, SEPTIN7P6, CIP2A, RBL2, ZC3H12A, ILRUN, LRRC41, STARD13, ZNF184, METTL25, RBM12B-DT, DNAJC5, AC118553.1, WHAMM, DDX1,
MVB12B, CFAP43, MED13, PSD4, NRSN2-AS1, ENSG00000230124, ENSG00000267120, RPL32P27, LINC00933, ADAM11, C17orf58, MRPS34, CLASRP, VAPB, PRKCE, FBXO33, BCO2, TXLNG, RIGI, ABCB6, ENSG00000223725, VAC14, RNA5SP162, UBA52, FUOM,
SEC23IP, ANGEL2, KLC1, ENSG00000181135, MCU, NCBP3, AP4E1, SPATA24, PTPN1, TNFAIP8, NUP54, LTBP1, MBD3, ZNF16, CFAP52, SNORD84, SH2D6, GAS2L1P2, FBF1, ENSG00000248861, SYTL1, ZRANB2, OARD1, KIF9, IGLV1-36,
RN7SKP155, NCAPH2, KPNA1, MSC, EPHA2, NUTF2, TM2D2, SLC66A1, WIPI2, BRAP, ZNF785, C2orf68, PLCG1, LINC00491, CHID1, GTPBP8, FKTN-AS1, MZF1, ACTN1, RN7SL521P, LINC03009, KRT80, ENSG00000213160, YWHAB, OSR2,
LOC124900637, DPY19L2P4, ZNF433, ENSG00000272752, NOL4, RBM12B, TGM2, ATF7, AL035701.1, ZNF23, MZB1, ENSG00000230562, ADGRA3, AC120024.1, ENSG00000226557, ENSG00000230385, AL008635.1, ZNF585A, POLR3B, ENSG00000269749, ALG10, MTERF3, MROH6, CELSR2, MGAT4A,
TOX4, NT5C2, TMEM219, BUD31, PRKD2, PPP1R37, CYB5R4, RPL17, NGRN, BAG6, CAPN8, AQP7, OPTN, BOLL, COX19, WHR1, EHD2, AL592114.3, TPST1, ZEB1, ENSG00000234509, GARS1, GLDC, FAM89B, ECI2,
NFX1, TOP2A, EEF1GP7, NAP1L2, POLR2J, RPL31P21, DDX23, CXCL8, ALKBH3, MICU1, GLRX2, RN7SKP92, DUS1L, SNORD42B, PDZD7, LRBA, ENSG00000100101, AKAP17A, ATPAF1, SYNRG, BICD2, GPR146, PSD3, UQCR11, BMF,
RN7SL12P, ID2-AS1, PHOSPHO2, SLC60A2-DT, MTPAP, IGLVV-66, RRP1, FAN1, KLHL25, AC128709.1, AC079447.1, AC105137.2, EPC1, PRR16, JAM3, UVRAG, ENSG00000233664, RNVU1-2A, CNBP, ENSG00000278410, DCAF8, MT1G, NUDT3, PCID2, TPD52L2,
RPS6KB2, ANKRD13C-DT, ERBB3, DDX11L17, ENSG00000232104, EIF1AD, GPR85, TSTD3, SOS1, ENSG00000224669, NDRG4, WBP2NL, MIR6747, AC091133.1, ENSG00000250222, BANP, IRF2-DT, POU2F1, PUM3, UBQLN4, LOC124901582, TMEM256, GRAMD2B, BTNL9, C19orf12,
SCMH1, RN7SKP2, ENSG00000213204, TMEM147-AS1, STOML2, PDK1, KCTD7, FZD4, LENG8, ENSG00000269978, FAM120B, CCDC14, RAB40A, ZNF230-DT, FLNC, PPP2R1A, ENSG00000279796, MIR4482, FZR1, ENSG00000259532, SRRM2, IPO11, GPI, PPP2R2C, ZNF148,
AC245164.1, DLL3, AC020656.2, TMEM130, AC112907.3, SPARC, ENSG00000203497, ENSG00000261437, ATMIN, ENSG00000139323, PIWIL1, AMBRA1, ENSG00000266906, ZNF260, ENSG00000206120, ZNF385A, CAPG, TNK2, NUCB1-AS1, ENSG00000163156, RB1-DT, VPS51P11, CEP104, STAT3, AL160291.1,
SNTG1, ENSG00000227589, ENSG00000236420, AC144450.1, GNE, KDM4B, FAM222A, UBR3, GATA2, APBB2, SEC61G, KLRG1, MIR584, PAFAH1B1, FKBP8, USP46-DT, TTLL3, CUL9, DEFB130C, AL117332.1, PTCD1, FAM162A, SLC38A10, ZNF425, ENSG00000277108,
VPS51, SBDSP1, HDAC4-AS1, NPPB, ENSG00000232480, SLC25A10, NCOA6, ENSG00000270591, ENSG00000259020, EEIG2, ATL1, FLJ30679, ENSG00000241661, BPTF, CTSZ, AC021491.3, GFI1B, TP53TG1, CCDC150, ENSG00000271022, TMED9, ENSG00000249973, ZRSR2, ENSG00000250938, RPL5P26,
ENSG00000264920, TIMMDC1, VPS29, ENSG00000282996, MKRN3, HEATR1, LINC00898, ENSG00000267314, PRSS2, NCKAP5, PIGP, S100A10, AC009133.2, ENSG00000231369, AQP11, GSTO2, SERPINA10, KANSL1, AL136985.2, GPR108, EYA4, TRIM59, FKTN, GTF2B, ENSG00000271784,
RPS15AP30, HIF3A, CD72, LINC01271, ANAPC5, BLTP2, ICE1, EXOSC5, ENSG00000274167, HASPIN, ARL6IP5, SCARF2, LINC00114, AL731577.2, HMGB2, GTSE1-DT, DHX30, BARD1, TMX2, ENSG00000254454, VTI1A, H3Y2, NEK11, TMEM214, TRAM1L1,
AC069234.5, NPRL3, PDCD11, TRBV12-3, CFAP119, MED18, UBE2Q2P1, ENSG00000197214, KCTD17, UGT8, KBTBD8, MAPK9-DT, PEX11G, RALYL, SNX15, ENSG00000228918, ENSG00000259064, ZNF232-AS1, SNX1, RNY1, TBC1D30, KRT18P34, TTC6, TUBA1A, CLIP1,
ROBO2, CALB2, EMC2, MTMR4, IFT38, ENSG00000280303, IFT56, RWDD2B, ENSG00000267375, TBC1D22A, ART3, ENSG00000260521, SAMTOR, RUBCNL, PTGES2, ARHGEF28, RACGAP1, COMMD2, CLINT1, STX8, RBM10, ENSG00000226859, SH3TC2, PSTK, TMEM120B,
WDR47, BLOC1S5, GLUL, OSTN-AS1, IDNK, IL6-AS1, ENSG00000234872, SMC5, CYP20A1, CHD4, GUSB, GTF2H2C, SLC7A6, HEY1, CCNQ, HSPA8, RNF103-CHMP3, ARRDC1, DLL4, PTGES3L-AARSD1, AC137834.2, TRIM4, RPL37P20, CDC27, DONSON,
LSM8, TP53INP2, PRRC2C, UBE2H, RUFY3, PCNPP2, ENSG00000242634, SLC9B2, HBEGF, GMPSP1, SGTA, PTPRA, MIR3180-5, TTC31, PPP3CB, SAXO3, DCP1B, CKAP2L, AP000477.1, AC105105.3, ITGA7, ENSG00000237298, ENSG00000230142, MECOM-AS1, ENSG00000224311,
DORIP1, LOC646012, ARPC1B, ENSG00000250339, PGAP6, DSP-AS1, WDR45B, RNF14, DHRS3, OTUD3, PIK3C2G, ENSG00000272869, FAXDC2, ENSG00000249494, ENSG00000255121, ENSG00000260101, ZNF321P, AP000350.5, ENSG00000260774, DENND2B, NELFA, LRCH1, HP1BP3, FRRS1, INTS2,
ENSG00000263809, AC090115.1, GLIS2-AS1, RNU7-99P, ATG101, AL500522.1, AC005280.1, HYCC2, DNAJC7, SNORA1B, METTL2B, TBC1D14, CTAGE11P, PSPH, LINC00244, SERTAD4, TMEM266, ZNF282, CILK1, NDUFA2, ENSG00000245261, UBXN4, RASD2, SNORD54, ITGA9-AS1,
LPXN, FEM1B, BTN2A1, RINL, ARX, ING5, SNORA24, IRGQ, HSD17B14, SLC25A13, HDLBP, CCDC34, SS18, AL353743.2, NDUFA5, NCOR1, SNORA19, HUNK, ENSG00000228175, MTG1, ENSG00000260735, ZNF674, AVPR2, CMTR1, WDR70P1,
ENSG00000259053, ENSG00000259555, OTUB1, TMCC1-DT, ACSL3, NCF4, USP15, ACSS2, INVS, REXO5, TTLL4, AL137856.1, ADAMTS12, ENSG00000226853, BRI3P2, ATP5F1A, DICER1-AS1, GH1, ETV4, ENSG00000256450, ENSG00000234535, SCTR, ENSG00000268744, DDB1, SLC75A1,
SNORA71D, VAMP1, MRPS26, ADORA2A, ENSG00000239332, JADE1, KLHDC3, UROD, UBA1, ACO2, ITPKC, PTK7, PRPSAP1, MT-TQ, AL110292.1, RRN3P1, CCNC, LOC100420127, STK32A, PIEZO1, ZNF295-AS1, TAF1C, GLRX5, TAF13, AC025576.2,
SWI5, UPF3A, ENSG00000258491, UFL1, ENSG00000264845, MMRN2, ENSG00000251273, MUC17, TNFSF14, AC025580.3, HCG27, ENSG00000269800, KCTD21, MYBL1, STX1A, EIPR1, RAB41, ENSG00000223896, ENSG00000281941, PPP1R9A, ENSG00000236229, CTBP2, TRIM2, ENSG00000238123, AC100791.1,
ZNF692-DT, TMEM9B, ENSG00000271119, ENSG00000233328, ENSG00000279373, PNMA5, IKZF1, CFAP74, PFDN4, AC008736.2, NSUN5, DDX19B, COX10-DT, PHF10, ENSG00000223653, SOS2, ENSG00000263884, TCAIM, CFAP263, LYSMD3, ENSG00000268510, AC106028.2, LINC02074, C19orf53, GTF2A1,
POP5, RPS10, ACBD4, GANC, ZBED6, ENSG00000267322, CNOT1, DENND4A, LATS1, LRRC46, PCSK7, CALU, RNF207, AC005779.1, LOC339966, ENSG00000275294, CREBL2, DNAJB3, MIR3188, ENSG00000260404, ACP3, STMN3, MUTYH, NOL9, AC092954.1,
RASEF, FERRY3, AC004449.1, PPARGC1B, ZNF644, IARS1, CAPN5, BOC, ZBTB20, AC090409.1, OPA3, SNORA13, BTD, NIPA1, PCSK1N, ENSG00000219891, PDE6D, POLR2I, AL109614.1, ZFC3H1, SLC45A4, ENSG00000224043, GPATCH4, LINC01607, LINC01687,
THAP7-AS1, LARGE1-AS1, PTGES3, REEP5, LOC101928009, PLOD2, AC004528.2, AC116366.1, PTEN, RNF185, CDK6, MIR4733HG, KBTBD6-DT, PTRH2, SMARCC1, EIF4G1, ENSG00000280571, AL080276.2, MIR548AW, MRPL52, MIR7160, RIBC1, RHBDD1, RPS4XP14, BBOF1,
ENSG00000249738, MARCHF4, MPV17, ACOT11, TLK2, NEDD4L, PRLR, IFT172, SCAMP2, SSBP4, GLMN, IFNGR2, ABLIM3, GPRC5C, WASHC5, LINC00028, PHB2, DFFA, BABAM2, ENSG00000272273, MIR1538, RNF43, NYAP1, EFR3A, SYAP1,
BOD1, LINC02003, ENSG00000281808, AL139193.1, DDX3X, ENSG00000256825, TRUB1, ENSG00000280734, SERINC1, AL139424.1, DMTF1, ENSG00000256377, UBC, MT2A, CSF3, SNORD101, VASH1, SLFN5, GGTA1, PLEKHA1, RAB30, USP22, AURKB, FRG1HP, BLTP1,
ZZEF1, ENSG00000279162, HM13, PMVK, DNAJB6, AC142472.1, VTA1, SPRTN, ZSCAN16-AS1, LENG8-AS1, ENSG00000197099, RWDD3-DT, NCK1, ENSG00000276089, CCDC60, LTBR, H6PD, CHD6, YY1AP1, ENSG00000261832, LFNG, HMGB1P30, LINC02218, LEMD2, LSM11,
ENSG00000231079, ZNF569, ENSG00000248126, FBXL7, ENSG00000269622, NDUFC2, PERM1, PEX19, NT5DC4, RPS8P1, GGTLC2, CBX5, ENSG00000213735, DCAF13, KCTD18, KRT18, SLC17A9, CDKN1B, R3HDM2, HCFC1, PRKAR1B, AASDH, EPB42, ZNF229, RN7SKP210,
PTK2, CXXC4, PPP1R16B, GSS, RABAC1, PCSK2, ISCA2, CHI3L1, BRCC3, OSER1, LMAN2L, RFX2, KIDINS220, ENSG00000267228, DGAT1, AP003174.1, MAPK1IP1L, RPL13, EEF1AKMT3, MFSD8, CKMT2, AL162386.2, RELN, STK4, INAFM1,
RN7SL83P, CZIB, ZFP69B, FOXJ3, CDC37, SPATA1, ANAPC13, UBA6-DT, C1orf167-AS1, MT-ND6, ENSG00000253582, SLC35F2, DSCC1, EEPD1, AC110285.5, DIO2, ENSG00000260018, AC134682.1, IRAK1BP1, LINC00877, CABP1, SLC19A1, NPDC1, DNAJC17, ENSG00000182109,
NEIL2, ENSG00000223799, EIF3F, MAP2K4P1, NTAQ1, MCC, MTF2, ENSG00000271741, PRSS23, NDUFS2, CAVIN3, LHFPL2, CACNG5, ERICH6-AS1, CNOT10, LOC105369147, SDHAP1, AC012676.3, MED23, LOC105370777, RAB3IP-DT, MT1H, MAGEF1, HLA-B, CP,
PIWIL4, GADD45B, NCK2, IFT80, PGLS-DT, CCDC28A-AS1, FKBP15, SNRPD3, LMF2, SP3, ACTN3, TMEM167A, HAS2, FRZB, LINC01777, TRGV7, ENSG00000177822, RPP14, DHRS13, KCNJ4, TEAD3, H4C8, ENSG00000267179, TSHR, Z97200.1,
TIMM21, EMG1, LOC100996361, RABGGTB, RNF7, MYO6, SLC37A1, RNH1, C1QTNF2, ORMDL3, AC015802.5, PPIC, DNAI2, AL451085.1, GORASP1, BRINP2, LOC105379109, SNORD86, AL359397.1, SNX2, ENSG00000279846, FRMD3, LACTB2-AS1, EHMT2, SPACA3,
ARF6, SLC17A1, VMAC, ENSG00000226803, UBE2Q2P2, GOT2P3, LETMD1, KRT18P32, SPECC1L-ADORA2A, DUBR, CASKIN2, PGAM1P11, PYURF, ENSG00000241777, HYDIN, MCM7, DDX18, ENSG00000272741, LOC124905134, CATSPERQ, CNBD2, SLA, SEC24A, AC010997.3, HERC2,
ENSG00000258535, ENSG00000251464, RHPN1, AC005920.1, ENSG00000266953, LOC645967, AL133396.2, CD101-AS1, CAMKK1, GREM2, BIRC6, ENSG00000213673, MACO1, ENSG00000264443, ENSG00000226945, CPN1, PNCK, LOC124901990, RANBP2, ATP5MF-PTCD1, GDAP1, C1orf226, ENSG00000261487, CUL5, PCBP1,
PES1, MIR4508, APPBP2, RPP38-DT, ENSG00000259562, AC073333.1, REPIN1, LOC101927822, RCC1L, ENSG00000251131, TCERG1, ENSG00000256591, CLPTM1L, AL008721.1, ENSG00000279098, PLEKHF2, ANKS1A, B4GALT2, DDOST, THAP9, ENSG00000235237, NOG, ODAD1, LUC7L, RND1,
ENSG00000255161, APIP, DCBLD2, RETREG3, HACL1, AL357558.1, S100B, VPS52, CDC25C, GALNT1, POMT2, PAIP1, TOPBP1, SNORA57, TSEN2, RPS2P21, CHRNA5, PRKCD, STXBP5-AS1, CPPED1, LGALS1, MIAT, NUP214, EFEMP1, HIPK1,
ENSG00000279164, KIF14, ARHGAP5, CLCN3, AC025437.4, ENSG00000231920, KANK2, EPN1, ARHGAP31-AS1, ENSG00000258411, IPO4, SYNCRIPP1, NEB, ZNF225-AS1, BRWD3, SESTD1, AC090844.2, BCL7C, PIGN, ENSG00000272916, ROCK1, MYCBP, FXN, GTF2F2, ENSG00000270149,
SYNE2, PRORSD1P, ZNF770, NHLRC3, LOC105373974, ZFYVE16, C1orf53, JADE2, GOLGA7, AF129408.1, ZBTB26, ENSG00000279613, TSPYL4, MORN2, E2F3, RAD23B, DUSP5, BBS2, ENSG00000220660, EPHB3, SPINK4, ENSG00000228055, FIRRM, ENSG00000271086, RGS3,
ATP6V1B1, RPIA, ENSG00000277967, EVI5L, ZNF7, EML2, SIRAL2, ARL14EP, TIGD1, ENSG00000271180, UPRT, TXNDC9, KRTAP12-2, MYCBP2, DNAAF3-AS1, AC015802.4, RXYLT1, AC010719.1, FUCA1, NFKBID, CARF, ENSG00000250939, PIGC, ADIPOQ, SYT12,
FBXL19-AS1, MIR5708, AC103681.2, ENSG00000261226, SRD5A1, ENSG00000257896, TFEB, ENSG00000264187, INSR, H3C12, LOC124900521, ST8SIA4, KANK1, RERE, ENSG00000247735, PLEKHJ1, TTC23L, CYMP-AS1, HSBP1, ALG1L8P, C11orf98, PDS5B, RPTOR, NADK, ZNF767P,
NOC4L, PDE2A, IDH1, AC139493.2, MFAP3, KANSL1-AS1, SEC23A, NME6, ITPRIP, FTCD, MNAT1, CYREN, ANXA4, SH3GL1, PMS2, SNX13, RALGAPA1, ATP5PD, AL353747.2, SPINT2, ADAM17, TMLHE, CCNB1, NABP2, PABPC1,
ENSG00000267986, SCFD2, CLEC16A, CBR4, ZNF683, TMEM132D-AS2, COMT, IQCK, AC008808.1, SLX9, AK9, ACAD10, SHANK2-AS3, EPCIP, RBAK-RBAKDN, ATP5ME, RAB11FIP1, MYZAP, ACBD5, BRAF, PCDHAC2, ENSG00000225011, RPL17P8, C19orf47, CLN6,
LINC02762, GAA, ECE2, FAM133B, BRCA1, BMAL1, N4BP1, PKD1, MALSU1, SEZ6, HSPB7, AC243585.2, MTND2P7, LINC02983, CDCA4, HSPA14, ENSG00000258734, IFNAR2, TRIM69, ENSG00000273341, UCP2, TUBGCP6, POLG, DHX32, RN7SL397P,
SHLD1, PRPF39-DT, ENSG00000236583, NSD2, AP4B1, GRM4, EPM2AIP1, ENSG00000261071, PSMC1, MLYCD, AC005013.1, SULT1A1, CARHSP1-DT, FAM227A, TPT1, PRKDC, TSR3, TIMM23B, ZBTB38, RTTN, CCDC125, TSEN34, ZNF488, TRIM26, SNHG11,
ZNF333, WNT5B, ZKSCAN4, NR4A1AS, RNU7-103P, ARMC7, TMEM44, AC026954.3, XRN2, LINC01089, NKAP, AC083843.2, BCL2L2, CDKN1A, ENSG00000249740, AK3, RAB40AL, SGSM3, MARCHF2, PTGES3P4, TRIM33, SLC35E3, MAPK8IP3, MAP6, RMRP,
ZNF628, PHC1, LRCH4, NREP, OXER1, DEPDC1, CEP15, RTN1, KAT8, CEP95, NR1H3, PDCL3, KIFC1, MICAL3, ENSG00000258655, CTSB, FOXA3, CHD7, ZNF516, TSR1, TADA2A, LMNB1-DT, HTD2, DTYMK, ENSG00000237978,
APP, C20orf96, PREP, CDC40, CDKL3, TMEM33, TRAV12-2, NEPRO-AS1, PFKFB4, ENSG00000242307, BRME1, LOC101928893, TRBV23OR9-2, ST6GALNAC3, ENSG00000175170, PRAG1, GINS3, SLC4A8, ENSG00000144785, ZNF768, SLC25A26, PPP1R12A, SEMA3E, MED21, RPL37A,
MGST3, SIRT5, CSKMT, SFXN5, ENSG00000279114, EPB41L4B, ABCF1, ANGEL1, ENSG00000236519, GPRC5D-AS1, MRNIP-DT, TGM3, LINC01535, EGFL6, MIR548AU, ZNF687, AL355482.1, PPAN-P2RY11, KLF4, ENSG00000269859, BRD8, AC011005.4, Z99774.1, ZNF304, ENSG00000271002,
PGM1, YBX3, ZNF837, B3GALNT1, IL17B, ENSG00000273628, U2AF2, SNX6, ENSG00000178130, DNAJA4-DT, FBXO4, NHEJ1, SRPK1, GPRASP3, H3C8, ALPK2, UBE2W, CASZ1, ENSG00000270664, NAMPT-AS1, CFHR4, TRBV14, TBC1D1, RIDA, EFHB,
DHRS4-AS1, LINC00339, RABGAP1, CGN, CYB5D2, MRPL21, SMAD4, BACE2, MGRN1, MYC, AKNA, SLC38A2, EML1, AC244517.11, H3-3B, PCDHGC3, CEP131, ENSG00000223478, MGST1, LAMTOR1, QDPR, SAXO1, ALDH16A1, CACHD1, JAK1,
VASH2, DNAAF4-CCPG1, NFATC2, ROMO1, PDXDC2P-NPIPB14P, AC068675.1, RAB1B, ENSG00000242683, MSX1, NOP35P1, EXOSC2, AL034548.1, WDR20, ENSG00000242162, ENSG00000230955, BCAR1, SPART, SHARPIN, RN7SL774P, AIG1, SLC6A6, HRCT1, POLL, TRAJ32, AC090912.1,
ENSG00000250247, CEP76, LINC00940, AKT1S1, HSPD1, SDHA, ARL13B, CCNJL, DDX59, ZNF573, AP004609.1, FAM20B, AC084125.4, ALDH1L1, AC010973.2, ROGDI, ENSG00000259709, GATA3, GALM, ENSG00000274468, RAB3IP, ZBP1, RBCK1, ENSG00000168746, PRKACB,
ABCA10, SHISA4, SASS6, AC134349.1, SEPTIN1, RPSA, OXSM, AC131235.3, ENSG00000004866, TIAM1, ENSG00000267416, EBAG9, SPRED3, GNA13, H1-9P, HERC1, APTX, MRPL1, PAXBP1-AS1, DHX38, ENSG00000260249, ENSG00000250853, MGAT1, TSBP1, RNU7-88P,
ENSG00000223657, ENSG00000213391, AC067750.1, PRTFDC1, PLA2G6, LIN54, ZNF670-ZNF695, PLA2G15, RHEB, ZBTB11, ATP6V0E2, NSUN6, C7orf57, CHMP2A, SLC15A4, ENSG00000227910, CCDC140, DCXR-DT, SPINK2, CTNNBIP1, KMT2E, ENSG00000196605, PLXND1, NDUFV3, TCHP,
SPTBN1, MTTP, AC005856.1, LINC01551, MIS18BP1, ENSG00000239408, METAP2, SHOC2, TNFRSF11B, GBE1, GTPBP3, PRIM2, GLUD1P3, MIR152, POLR1A, CKAP4, ACAD11, SNF8, HYAL2, LINC02268, AP000233.1, EME1, TUBB3, HNRNPA2B1, PNRC1,
MARK4, MKRN2OS, AC243830.2, FGFR2, GOLGA2P5, SHQ1, ENSG00000276210, LINC01587, RN7SKP114, EXT1, XKR6, ANO2, SEMA3A, MAD1L1, PIGF, RGS22, THBD, ALDH6A1, CUBN, BLTP3B-DT, TAF10, NOXO1, NUDT6, RAB11FIP2, RNFT1,
GBA2, PRKG1-AS1, ALDH1A3, NR4A1, ENSG00000241572, METTL16, MTHFS, RNU7-195P, RNPS1, AC126773.6, ENSG00000226472, MRPL42, DTX2, MTRFR, SEC62, PEX5L, FER, POLR2E, LDLRAP1, KIF2A, PPIE, RPA3, NAT9, ASAP1-IT2, ENSG00000272647,
ENSG00000273331, C1RL, ZNF398, PDE4D, ZMIZ2, ATXN1, THUMPD3, FARSA, CETN2, RECQL5, DLGAP1-AS4, ANO1, CTNNA1, GSK3B-DT, FTL, PGAP1, MIDEAS, HACD4, ENSG00000177337, SAP18, OXLD1, SCRN3, EPAS1, PXN, MIR4494,
AKT2, EPB41L5, ZNF547, L3MBTL2, USP39, KPNA5, OSGEPL1, ENSG00000219682, FOXJ2, ATP6V0E2-AS1, PLRG1, LINC01606, LMO7, RNU6-9, HOXB-AS1, FHAD1, XPNPEP3, SIGMAR1, TAFA5, ENSG00000225880, ENSG00000272562, IQSEC1, MIR4256, RGS6, VPS39,
ENSG00000228624, LRATD2, PYGO2, AHCY, PSMD4, ENSG00000279691, AUTS2, ENSG00000254854, AC022364.1, PRRT2, PIK3CG, TIMM50, MAFK, CRISPLD2, ENSG00000258790, PSMB5, ZNF341-AS1, WIF1, LINC02377, AC131009.3, CIAO1, ZFP92, FTH1P22, BHLHE40-AS1, SLC30A6-DT,
ERP29, ENSG00000235522, PEA15, ENSG00000283590, KRT18P20, ATG7, SYNPO2, TCOF1, TOMM20, BPIFB4, LRP4-AS1, ADAMTS7, PECAM1, IL4I1, FLG-AS1, KDM7A-DT, KLF10, LIN52, CACNB3, ZNF600, AC078802.1, LOC101930276, TCEAL9, SSPN, ENSG00000257364,
ETS1, AC005224.1, FBXL12, GAPDH, ENTHD1, GTSF1, GALNT11, AC108102.1, LINC01890, CABP5, TCEA2, C1orf146, HPS4, AP001208.1, AKAP13, FAM131A, TEKT2, MECOM, CCT6B, ENSG00000256167, ENSG00000259354, ENSG00000224614, SCAMP1-AS1, MED12L, LOC124900442,
FLOT1, PPP2CB, AC008764.5, BMS1P4, SNORA80B, TSLIG3B, ENSG00000278050, AC084291.1, ENSG00000125695, SAMD4A, IBA57-DT, R3HDML, ENSG00000258531, CDK11B, TUSC2, AL357078.1, ASB9, RPL22L1, CDK2AP2, DDX10, LOC105375556, RNU6-414P, SEPTIN9, FAR2P1, TMEM183A,
SHE, LINC01707, PDCD7, KIAA1143, SLC43A3, EPRS1, PHF8, HOMER2, AL121895.2, PARP11, BATF, JMJD1C, PLPPR5, CCN3, SPAG8, NKAPP1, CIMIP1, RAD54B, AC126177.3, SPEF1, RHPN1-AS1, APOL4, AP001178.3, WEE2-AS1, LCLAT1,
MTRES1, CEP162, EPC2, ZNF33A, ENSG00000234571, CRYGD, ENSG00000271040, TMEM143, ENSG00000206145, LINC01298, HMGB3, CTTN, DLG2, EID1, SNU13, CCDC172, SDHC, MAP4K3-DT, MRPS16, AC024575.1, CBY1, NOA1, ARHGAP25, ENSG00000251107, DSCAML1,
CLK3, TRIOBP, RFFL, QTGAL, FAM217B, ARPP19, MOB3C, STAG3L5P, COQ9, TMEM218, HGH1, HERC3, RAB24, SDHAF3, PSMF1, KIF23-AS1, KBTBD2, MCM10, YLPM1, RPP40, CA14, ACOT7, SMNDC1, MFGE8, REX1BD,
NPFFR2, ENSG00000279572, EIF4A2, XRCC2, ITFG1, NSL1, AC005523.1, B3GNT2, RPL6, EXOC7, RNF103, TKT, AFF3, A2ML1, STEEP1, OR6B3, C10orf88B, TGFBI, TMEM267, CHIC1, LRRC57, SLC25A39P2, PSMB6, SEPTIN7, ENSG00000254013,
STARD7, PFAS, ZNF461, AKAP7, EDEM2, PRRT1B, ABCB7, WSCD1, AC005306.1, UBR2, ILF3, RPL39L, GNPDA2, EHMT1, AC069185.1, PNMA6E, ENSG00000260382, Z98259.1, RN7SKP134, SPPL2B, LMO4, TMEM259, ESRRB, LOC105371574, UNC13D,
OTUD6B-AS1, UBAC2, SRP14, CPLANE2, PSEN1, AARS2, PSMD14, FBXO31, ENSG00000231424, MBOAT7, KIF2C, SOX2-OT, PSMC3IP, FAABTP, C6orf52, GRK6, TVP23C-CDRT4, AZIN1, RESP18, MT-TG, PJA2, SYT8, ULBP3, KMT5C, LONP1,
TSC22D4, GABARAP, TMEM243, ENSG00000253383, DBNL, DENND5A, CDC123, POLR2K, NELFCD, TIGD5, TENT2, SH3RF1, STIMATE-MUSTN1, ENSG00000261759, AC026202.2, METTL26, TRIM37, DHRS4L2, RRP15, SSNA1, ZNF407-AS1, FLVCR2, DYNLT2, ENSG00000270405, WWC1,
WARS2-AS1, IFNAR1, LRIG3, EP300-AS1, UTP11, SNORD45C, PCMTD1, SLC4A2, ATAD3B, ENSG00000224069, BANF2, MYB, ENSG00000228291, LNPK, BUB1, IL18R1, IDH3G, ARID3B, PHIP, ING2, TSPAN10, AL627171.1, Z98752.4, RBM7, TEX13B,
SLC35G2, FBL, ENSG00000272459, ATP13A1, AC012254.1, MIR3936HG, HDAC2, FBXO48, AL162258.2, WT1, HERPUD2-AS1, PYGO1, KRT18P23, RNU12, CLDN20, ENSG00000274874, COLGALT1, IRAG1, ADAMTS6, RPS19BP1, ATP5MC1, LOC124905119, MIR4505, STAU1, ENSG00000283208,
ENSG00000279917, ADHFE1, ENSG00000260778, TESPA1, TAGLN2, CFAP144, ENSG00000253882, HNRNPUL1, ATP6V0E1, AL022313.2, MTA1, STMP1, KLHL18, CCDC7, HERC4, STK32C, RSPO4, ATR, SDHB, RGL4, ENSG00000236442, RNGTT, ENSG00000230021, B3GALNT2, ANKRD13D,
TRIP6, LIN9, GAS2, TVP23A, AC103794.1, DAB1, C10orf67, ENSG00000273154, BRI3, CRTAP, PASD1, ADAD1, DUSP22, NDUFS6, LACC1, ENSG00000278962, TMEM101, ENSG00000257830, CCDC181, FAS, AFF4-DT, SUCLG1, ENSG00000225173, ENSG00000274879, TSSC2,
ZC3H6, CELF1, NDP, INPP4A, KRT18P58, NCOR2, ACIN1, MED27, ENSG00000243675, C4orf36, RPH3AL, ENSG00000236818, ENSG00000228953, ENSG00000215388, VIRMA-DT, RNASEH1P2, ZNF271P, ENSG00000263293, PCDH9, CCNG1, TMEM132A, PSMD14-DT, UTP4, SREK1IP1, CAMK2D,
CHORDC1, C6orf47, UQCRC2, LOC100421257, PER3, GLRA3, PVR, KCNC1, FIP1L1, PEX26, TIMM9, ILDR1, LINC01623, MRAS, XIAP, ESRP2, ZNF710, SRGAP2, RMP24, UBALD2, NDST2, ZDHHC17, ARL1, GLRA1, CCDC30,
AC022784.3, IKZF2, TSPAN9, LINC02572, TRMT112, ENSG00000213144, AC132872.1, THADA, FBXL16, ENSG00000243014, DYNLT2B, NDUFB4, ENSG00000241532, ACTR3, CLPX, RPL29, TCP1, IL7R, GUF1, KATNBL1, INTS4, VIPR1, LOH12CR2, LINC00682, RNA5SP528,
ENSG00000176912, OLMALINC, TIGD3, ZNF28, AGR3, ENSG00000238275, ENSG00000224361, CHCHD3, AL109811.4, AC015726.2, ZNF391, RPL39P16, ENSG00000270313, VPS25, FBXL5, CNN3, SPAG5, DIXDC1, LDHA, ENSG00000213866, LINC01275, HSPH1, SMARCAL1, MBD5, TECPR1,
MIB1, SCO1, LLGL2, FOCAD, ZNF594-DT, DCTN2, CAAP1, TDP2, CASP2, GRIN2A, PDRG1, ENSG00000229473, ST6GALNAC6, AC018558.1, NDUFB5, ABTB2, AL512488.1, TMEM177, LINC01679, TUT7, ENSG00000214018, GNAI3, IFI27, DCAF1, ENSG00000278621,
ZNF436, EFCAB10-AS1, PLXNA2, CRYBG1, ENSG00000274346, RPS27AP8, NDUFAF1, C22orf46P, COX5A, GNB5, SNORD12, AP001790.1, ANPEP, NRXN3, ENSG00000235042, SGMS1, ZNF207, ENSG00000172974, CCZ1B, COG3, ENSG00000282836, ATG4D, IGFL4, SALL2, ADAM30,
INAVA, CD274, FAM25A, RIIAD1, THAP4, NUP58, WT1-AS, ARRB1, NDRG3, HSD17B6, EMC4, LINC02506, GABBR2, TRAPPC8, ENSG00000258633, SNRPG, SLC27A5, PSMA5, ASXL2, SPRY4, NR6A1, GALNT10, IRX3, ENSG00000260219, GPR135,
VTRNA1-3, PTOV1, LINC02014, NONO, ENSG00000272677, GRPEL2, AKAP9, RNU7-73P, TPK1, MRS2, LRRC40, TMEM150B, ZBTB43, WASL, STK36, RAB13, NDUFB4P6, ADTRP, TMEM245, YIPF7, EDC4, TLR4, ALG14, BCAM, MT-ND1,
ENSG00000229281, USP27X, NOSIP, ENSG00000231470, CCNT2, SPIN3, SOX5, TAS1R1, NUP43, TXNL4A, ENSG00000254348, AC005696.1, ENSG00000267360, NEURL3, RRAGC-DT, ENSG00000223485, ENSG00000228816, CKB, AL356481.3, BAZ1A-AS1, EXOC6B, LY6K, NBPF9, ENSG00000206417, RSRC2,
MINPP1, ENSG00000235095, KIAA2012, LINC00926, SCNN1A, WASL-DT, SMIM14-DT, AL445685.1, SLC25A52, WDHD1, GRM1, CPAP, GPR176-DT, AP1G1, ZDHHC12, SLC39A7, ASH1L, MPI, BSN-DT, ENSG00000272657, GCFC2, PUS10, PRCD, ZNF454, MIR638,
MIR4799, RANBP3-DT, CDK20, MINDY2-DT, SH3BGR, ENSG00000251550, NDUFS4, TNPO3, GEM, MRTO4, DNPEP-AS1, PSEN2, DPH2, AC009505.1, CHMP4A, CREB3, NXT1, COLEC11, SEPTIN7-DT, ENSG00000163602, MARK3, SERPINC1, ENSG00000258186, RPL32P3, HAGH

Factor: HSF1 (heat shock transcription factor 1)
